Structure: grey matter
Species: Danio rerio
Database: Alliance of Genome Resources curated wild-type expression
Description: Multi-tissue comprised of neurons, dendrites, axon terminals, glial cells, and capillaries.
Identifier: ZFA:0001681
Synonyms: gray matter
Parent terms: is a anatomical entity; is a multi-tissue structure; part of central nervous system
Aspect: zebrafish anatomy

Genes expressed here (3):
- tor1 (torsin family 1): (Adult, immunohistochemistry) PMID:23028827
- tncb (tenascin Cb): (Adult, RNA in situ) PMID:21443931
- pink1 (PTEN induced kinase 1): (Larval:Days 7-13, immunohistochemistry) PMID:20600915; (Adult, RNA in situ) PMID:20600915
